Phenotype: Night sweats
Species: Homo sapiens
Database: Human Phenotype Ontology gene annotations
Description: Occurrence of excessive sweating during sleep.
Identifier: HP:0030166
Synonyms: Nocturnal hyperhidrosis
Parent terms: is a Constitutional symptom

Genes with this phenotype in their diseases (21):
- MLX (MAX dimerization protein MLX): Takayasu arteritis (ORPHA:3287, occasional)
- CD28 (CD28 molecule): Classic mycosis fungoides (ORPHA:2584, very rare)
- NAB2 (NGFI-A binding protein 2): Solitary fibrous tumor (ORPHA:2126, very rare)
- UBA1 (ubiquitin like modifier activating enzyme 1): VEXAS syndrome (OMIM:301054)
- TNFRSF1B (TNF receptor superfamily member 1B): Classic mycosis fungoides (ORPHA:2584, very rare)
- IFNGR1 (interferon gamma receptor 1): immunodeficiency 27A (OMIM:209950)
- BCL6 (BCL6 transcription repressor): Follicular lymphoma (ORPHA:545, frequent)
- SDHD (succinate dehydrogenase complex subunit D): Carcinoid syndrome (ORPHA:100093, frequent)
- GPR101 (G protein-coupled receptor 101): Acromegaly (ORPHA:963, occasional)
- IGH (immunoglobulin heavy locus): Follicular lymphoma (ORPHA:545, frequent)
- SLC25A13 (solute carrier family 25 member 13): Citrullinemia type II (ORPHA:247585, frequent)
- TH (tyrosine hydroxylase): Autosomal recessive dopa-responsive dystonia (ORPHA:101150, frequent)
- CTLA4 (cytotoxic T-lymphocyte associated protein 4): Classic mycosis fungoides (ORPHA:2584, very rare)
- AIP (AHR interacting HSP90 co-chaperone): Acromegaly (ORPHA:963, occasional)
- JAG1 (jagged canonical Notch ligand 1): Charcot-Marie-Tooth disease, axonal, Type 2HH (OMIM:619574, 3/8)
- HLA-DRB1 (major histocompatibility complex, class II, DR beta 1): Follicular lymphoma (ORPHA:545, frequent)
- STAT6 (signal transducer and activator of transcription 6): Solitary fibrous tumor (ORPHA:2126, very rare)
- IL12B (interleukin 12B): Takayasu arteritis (ORPHA:3287, occasional)
- BCL2 (BCL2 apoptosis regulator): Follicular lymphoma (ORPHA:545, frequent)
- HLA-B (major histocompatibility complex, class I, B): Takayasu arteritis (ORPHA:3287, occasional)
- TSPOAP1 (TSPO associated protein 1): Autosomal recessive dopa-responsive dystonia (ORPHA:101150, frequent)

Genes in whose patients this phenotype was looked for and not seen (1):
- PLD4 (phospholipase D family member 4): Systemic Lupus Erythematosus 18 (OMIM:621369, 0/1)
